# DG(24:1n9/0:0/22:2n6)

Organism: Homo sapiens
Source: Harmonizome dataset HMDB Metabolites of Enzymes
Set type: metabolite
Association: protein-metabolite associations by manual literature curation
Measurement: association by literature curation

Genes (108):
- AGK (acylglycerol kinase)
- AKAP13 (A-kinase anchoring protein 13)
- ARAF (A-Raf proto-oncogene, serine/threonine kinase)
- ARHGAP29 (Rho GTPase activating protein 29)
- ARHGAP45 (Rho GTPase activating protein 45)
- ARHGEF2 (Rho/Rac guanine nucleotide exchange factor 2)
- ARHGEF28 (Rho guanine nucleotide exchange factor 28)
- AWAT1 (acyl-CoA wax alcohol acyltransferase 1)
- AWAT2 (acyl-CoA wax alcohol acyltransferase 2)
- BRAF (B-Raf proto-oncogene, serine/threonine kinase)
- CDC42BPA (CDC42 binding protein kinase alpha)
- CDC42BPB (CDC42 binding protein kinase beta)
- CDC42BPG (CDC42 binding protein kinase gamma)
- CDIPT (CDP-diacylglycerol--inositol 3-phosphatidyltransferase)
- CDS1 (CDP-diacylglycerol synthase 1)
- CDS2 (CDP-diacylglycerol synthase 2)
- CEL (carboxyl ester lipase)
- CHPT1 (choline phosphotransferase 1)
- CIT (citron rho-interacting serine/threonine kinase)
- DAGLA (diacylglycerol lipase alpha)
- DAGLB (diacylglycerol lipase beta)
- DEF8 (differentially expressed in FDCP 8 homolog)
- DGAT1 (diacylglycerol O-acyltransferase 1)
- DGAT2 (diacylglycerol O-acyltransferase 2)
- DGAT2L6 (diacylglycerol O-acyltransferase 2 like 6)
- DGKA (diacylglycerol kinase alpha)
- DGKB (diacylglycerol kinase beta)
- DGKD (diacylglycerol kinase delta)
- DGKE (diacylglycerol kinase epsilon)
- DGKG (diacylglycerol kinase gamma)
- DGKH (diacylglycerol kinase eta)
- DGKI (diacylglycerol kinase iota)
- DGKK (diacylglycerol kinase kappa)
- DGKQ (diacylglycerol kinase theta)
- GAL3ST1 (galactose-3-O-sulfotransferase 1)
- GMIP (GEM interacting protein)
- KSR1 (kinase suppressor of ras 1)
- KSR2 (kinase suppressor of ras 2)
- LIPC (lipase C, hepatic type)
- LIPE (lipase E, hormone sensitive type)
- LIPF (lipase F, gastric type)
- LIPG (lipase G, endothelial type)
- LPL (lipoprotein lipase)
- MOGAT1 (monoacylglycerol O-acyltransferase 1)
- MOGAT2 (monoacylglycerol O-acyltransferase 2)
- MOGAT3 (monoacylglycerol O-acyltransferase 3)
- MYO9B (myosin IXB)
- PCYT1A (phosphate cytidylyltransferase 1A, choline)
- PGS1 (phosphatidylglycerophosphate synthase 1)
- PITPNM1 (phosphatidylinositol transfer protein membrane associated 1)
- PLCB1 (phospholipase C beta 1)
- PLCB2 (phospholipase C beta 2)
- PLCB3 (phospholipase C beta 3)
- PLCB4 (phospholipase C beta 4)
- PLCD1 (phospholipase C delta 1)
- PLCD3 (phospholipase C delta 3)
- PLCD4 (phospholipase C delta 4)
- PLCE1 (phospholipase C epsilon 1)
- PLCG1 (phospholipase C gamma 1)
- PLCG2 (phospholipase C gamma 2)
- PLCH1 (phospholipase C eta 1)
- PLCH2 (phospholipase C eta 2)
- PLCZ1 (phospholipase C zeta 1)
- PLEKHM1 (pleckstrin homology and RUN domain containing M1)
- PLEKHM3 (pleckstrin homology domain containing M3)
- PLPP1 (phospholipid phosphatase 1)
- PLPP2 (phospholipid phosphatase 2)
- PLPP3 (phospholipid phosphatase 3)
- PNLIP (pancreatic lipase)
- PNLIPRP1 (pancreatic lipase related protein 1)
- PNLIPRP2 (pancreatic lipase related protein 2 (gene/pseudogene))
- PNLIPRP3 (pancreatic lipase related protein 3)
- PNPLA2 (patatin like domain 2, triacylglycerol lipase)
- PNPLA3 (patatin like domain 3, 1-acylglycerol-3-phosphate O-acyltransferase)
- PNPLA4 (patatin like domain 4, phospholipase and triacylglycerol lipase)
- PRKCA (protein kinase C alpha)
- PRKCB (protein kinase C beta)
- PRKCD (protein kinase C delta)
- PRKCE (protein kinase C epsilon)
- PRKCG (protein kinase C gamma)
- PRKCH (protein kinase C eta)
- PRKCI (protein kinase C iota)
- PRKCQ (protein kinase C theta)
- PRKCZ (protein kinase C zeta)
- PRKD1 (protein kinase D1)
- PRKD2 (protein kinase D2)
- PRKD3 (protein kinase D3)
- RAF1 (Raf-1 proto-oncogene, serine/threonine kinase)
- RAPGEF2 (Rap guanine nucleotide exchange factor 2)
- RASGRP1 (RAS guanyl releasing protein 1)
- RASGRP2 (RAS guanyl releasing protein 2)
- RASGRP4 (RAS guanyl releasing protein 4)
- RASSF1 (Ras association domain family member 1)
- ROCK1 (Rho associated coiled-coil containing protein kinase 1)
- ROCK2 (Rho associated coiled-coil containing protein kinase 2)
- SGMS1 (sphingomyelin synthase 1)
- SGMS2 (sphingomyelin synthase 2)
- SLC27A1 (solute carrier family 27 member 1)
- STAC3 (SH3 and cysteine rich domain 3)
- TNS2 (tensin 2)
- TRPC3 (transient receptor potential cation channel subfamily C member 3)
- TRPC6 (transient receptor potential cation channel subfamily C member 6)
- TRPC7 (transient receptor potential cation channel subfamily C member 7)
- UNC13A (unc-13 homolog A)
- UNC13B (unc-13 homolog B)
- UNC13C (unc-13 homolog C)
- VAV2 (vav guanine nucleotide exchange factor 2)
- VAV3 (vav guanine nucleotide exchange factor 3)

Link: http://www.hmdb.ca/metabolites/HMDB56273
